Organism: Homo sapiens
Source: Harmonizome dataset DisGeNET Gene-Disease Associations
Set type: disease
Association: gene-disease associations curated from genetic association studies
Measurement: genetic association by data aggregation from genome-wide association and other genetic association studies

Genes (19):
ATF4, CD207, CD209, CD34, EDN1, EFNA2, FN3K, GEM, ICAM2, IL10, IL13, IL6, ITIH4, KIR2DL2, KIR3DL1, MBL2, SHISA8, TNFRSF4, WDR19

Gene set: Human Herpesvirus 8 Infection
A gammaherpesvirus that contributes to the development of Kaposi sarcoma. (Experimental Factor Ontology, EFO_0002612)
Link: https://www.disgenet.org/browser/0/1/0/C1512508
